turns
Homo sapiens, Harmonizome dataset GeneRIF Biological Term Annotations

Set type: biological term
Association: gene-biological term associations from literature-supported statements describing functions of genes
Measurement: association by literature curation

Genes (39):
- ABCC4 (ATP binding cassette subfamily C member 4 (PEL blood group))
- ABCC5 (ATP binding cassette subfamily C member 5)
- AGO2 (argonaute RISC catalytic component 2)
- APP (amyloid beta precursor protein)
- CARTPT (CART prepropeptide)
- CHRNA4 (cholinergic receptor nicotinic alpha 4 subunit)
- CHRNA7 (cholinergic receptor nicotinic alpha 7 subunit)
- CYCS (cytochrome c, somatic)
- DTL (denticleless E3 ubiquitin protein ligase adapter)
- FBXO11 (F-box protein 11)
- FGF1 (fibroblast growth factor 1)
- FOXO1 (forkhead box O1)
- GH1 (growth hormone 1)
- HBA1 (hemoglobin subunit alpha 1)
- HEXIM1 (HEXIM P-TEFb complex subunit 1)
- HOXA10 (homeobox A10)
- HOXA11 (homeobox A11)
- IDH1 (isocitrate dehydrogenase (NADP(+)) 1)
- IFNB1 (interferon beta 1)
- KRAS (KRas proto-oncogene, GTPase)
- LRRFIP1 (LRR binding FLII interacting protein 1)
- MIR20A (microRNA 20a)
- NOS3 (nitric oxide synthase 3)
- OXTR (oxytocin receptor)
- PPARG (peroxisome proliferator activated receptor gamma)
- PPP1R1B (protein phosphatase 1 regulatory inhibitor subunit 1B)
- PRL (prolactin)
- RAF1 (Raf-1 proto-oncogene, serine/threonine kinase)
- SCARB1 (scavenger receptor class B member 1)
- SMPD1 (sphingomyelin phosphodiesterase 1)
- SOD1 (superoxide dismutase 1)
- TFG (trafficking from ER to golgi regulator)
- TGFB1 (transforming growth factor beta 1)
- TIMP1 (TIMP metallopeptidase inhibitor 1)
- TNF (tumor necrosis factor)
- TOP2A (DNA topoisomerase II alpha)
- TRIM68 (tripartite motif containing 68)
- VDAC1 (voltage dependent anion channel 1)
- YTHDF2 (YTH N6-methyladenosine RNA binding protein F2)
